# negative regulation of Rho-dependent protein serine/threonine kinase activity (GO:2000299)

Organism: Mus musculus
Source: miEAA, GO Annotations indirect mature

microRNAs (5):
mmu-miR-17-5p, mmu-miR-19b-3p, mmu-miR-301b-3p, mmu-miR-324-3p, mmu-miR-15a-5p
